Organism: Homo sapiens
Source: Enrichr library BioPlex 2017
Set type: proteins that physically interact with the named protein or belong to its complex
Resource: http://bioplex.hms.harvard.edu/

Genes (30):
- ATF7IP (activating transcription factor 7 interacting protein)
- AUTS2 (activator of transcription and developmental regulator AUTS2)
- BCOR (BCL6 corepressor)
- BCORL1 (BCL6 corepressor like 1)
- BMI1 (BMI1 proto-oncogene, polycomb ring finger)
- CSNK2A1 (casein kinase 2 alpha 1)
- CSNK2A2 (casein kinase 2 alpha 2)
- CSNK2B (casein kinase 2 beta)
- DCAF7 (DDB1 and CUL4 associated factor 7)
- E2F6 (E2F transcription factor 6)
- FBRS (fibrosin)
- FBRSL1 (fibrosin like 1)
- HDAC1 (histone deacetylase 1)
- KDM2B (lysine demethylase 2B)
- L3MBTL2 (L3MBTL histone methyl-lysine binding protein 2)
- MGA (MAX dimerization protein MGA)
- MLLT1 (MLLT1 super elongation complex subunit)
- MORC4 (MORC family CW-type zinc finger 4)
- PCGF1 (polycomb group ring finger 1)
- PCGF2 (polycomb group ring finger 2)
- PCGF3 (polycomb group ring finger 3)
- PCGF5 (polycomb group ring finger 5)
- PCGF6 (polycomb group ring finger 6)
- RING1 (ring finger protein 1)
- RNF2 (ring finger protein 2)
- TFDP1 (transcription factor Dp-1)
- TFDP2 (transcription factor Dp-2)
- USP7 (ubiquitin specific peptidase 7)
- WDR5 (WD repeat domain 5)
- YAF2 (YY1 associated factor 2)

Gene list: RYBP
